Organism: Gallus gallus
Source: Gene Ontology annotations
Aspect: molecular function
Evidence codes: IBA biological aspect of ancestor; IEA electronic annotation; ISS sequence or structural similarity

Genes annotated directly (1):
- CHRNG (cholinergic receptor nicotinic gamma subunit): enables, ISS

Genes annotated directly: enables, IBA (16):
GABRA1, GABRA3, GABRA4, GABRA5, GABRA6, GABRE, GABRG1, GRIA1, GRIA2, GRIA4, GRIK1, GRIK3, GRIK4, GRIN2B, GRIN3B, KBP

Genes annotated directly: enables, IEA (7):
- GABRD (gamma-aminobutyric acid type A receptor delta subunit)
- CHRNB4 (cholinergic receptor nicotinic beta 4 subunit)
- GABRB3 (gamma-aminobutyric acid type A receptor beta3 subunit)
- GLRB (glycine receptor beta)
- CHRND (cholinergic receptor nicotinic delta subunit)
- CHRNA1 (cholinergic receptor nicotinic alpha 1 subunit)
- GLRA1 (glycine receptor alpha 1)

Genes annotated directly: enables, IBA; IEA (4):
- GRID2 (glutamate ionotropic receptor delta type subunit 2)
- GRIN2C (glutamate ionotropic receptor NMDA type subunit 2C)
- GRIN3A (glutamate ionotropic receptor NMDA type subunit 3A)
- GABRG2 (gamma-aminobutyric acid type A receptor gamma2 subunit)

Further genes annotated to more specific terms (12):
- CHRNA10 (cholinergic receptor, nicotinic, alpha 10 (neuronal))
- CHRNA4 (cholinergic receptor nicotinic alpha 4 subunit)
- CHRNB1
- CHRNA9 (cholinergic receptor nicotinic alpha 9 subunit)
- CHRNA6 (cholinergic receptor nicotinic alpha 6 subunit)
- CHRNB2 (cholinergic receptor nicotinic beta 2 subunit)
- CHRNB3 (cholinergic receptor nicotinic beta 3 subunit)
- CHRNA5 (cholinergic receptor nicotinic alpha 5 subunit)
- CHRNA7 (cholinergic receptor nicotinic alpha 7 subunit)
- CHRNA8 (neuronal acetylcholine receptor subunit alpha-7-like)
- CHRNA3 (cholinergic receptor nicotinic alpha 3 subunit)
- CHRNA2 (cholinergic receptor nicotinic alpha 2 subunit)

GO term: transmitter-gated monoatomic ion channel activity involved in regulation of postsynaptic membrane potential
Any transmitter-gated ion channel activity that is involved in regulation of postsynaptic membrane potential.
Identifier: GO:1904315
Parent terms: is a transmitter-gated monoatomic ion channel activity
Child terms with annotated genes: acetylcholine-gated monoatomic cation-selective channel activity (16)
